# cell cycle switching, mitotic to meiotic cell cycle

Organism: Nakaseomyces glabratus CBS 138
Source: Gene Ontology annotations
Aspect: biological process
Evidence codes: IEA electronic annotation

The process in which a cell switches cell cycle mode from mitotic to meiotic division.

Genes annotated directly (1):
- CAGL0C01903g: acts upstream of or within, IEA

Identifier: GO:0051728
Synonyms: conversion to meiotic cell cycle; entry into meiotic cell cycle; initiation of meiotic cell cycle
Parent terms: is a negative regulation of mitotic cell cycle; is a positive regulation of meiotic cell cycle; is a cell cycle switching
